# modified amino acid transport

Organism: Homo sapiens
Source: Harmonizome dataset GO Biological Process Annotations 2023
Set type: biological process
Association: gene-biological process associations from curated gene annotations
Measurement: association by literature curation

The directed movement of modified amino acids into, out of or within a cell, or between cells, by means of some agent such as a transporter or pore. (Gene Ontology, GO_0072337)

Genes (30):
- SLC25A32 (solute carrier family 25 member 32)
- SLC1A4 (solute carrier family 1 member 4)
- SLC5A6 (solute carrier family 5 member 6)
- SLC38A9 (solute carrier family 38 member 9)
- SLC19A1 (solute carrier family 19 member 1)
- SLC7A11 (solute carrier family 7 member 11)
- PDPN (podoplanin)
- FOLR1 (folate receptor alpha)
- SLC16A12 (solute carrier family 16 member 12)
- SLC7A6 (solute carrier family 7 member 6)
- SLC46A1 (solute carrier family 46 member 1)
- SLC6A20 (solute carrier family 6 member 20)
- SLC7A3 (solute carrier family 7 member 3)
- SLC6A13 (solute carrier family 6 member 13)
- SLC25A15 (solute carrier family 25 member 15)
- SLC6A8 (solute carrier family 6 member 8)
- SLC25A29 (solute carrier family 25 member 29)
- SLC16A9 (solute carrier family 16 member 9)
- CTNS (cystinosin, lysosomal cystine transporter)
- SLC22A2 (solute carrier family 22 member 2)
- SLC25A2 (solute carrier family 25 member 2)
- SLC66A1 (solute carrier family 66 member 1)
- CLN3 (CLN3 lysosomal/endosomal transmembrane protein, battenin)
- SLC47A1 (solute carrier family 47 member 1)
- SLC7A1 (solute carrier family 7 member 1)
- FOLR2 (folate receptor beta)
- SLC7A9 (solute carrier family 7 member 9)
- FOLR3 (folate receptor gamma)
- SLC7A2 (solute carrier family 7 member 2)
- SLC7A7 (solute carrier family 7 member 7)

Link: http://amigo.geneontology.org/amigo/term/GO_0072337
